Organism: Gallus gallus
Source: miRDB v6.0
Method: targets predicted by MirTarget, scored from 50 to 100; a score above 80 is most likely real

Predicted targets, score 80 to 90 (124):
- AAMDC (adipogenesis associated, Mth938 domain containing)
- ABHD17B (abhydrolase domain containing 17B)
- AK3 (adenylate kinase 3)
- ALG5 (ALG5 dolichyl-phosphate beta-glucosyltransferase)
- AMD1 (adenosylmethionine decarboxylase 1)
- ANKFY1 (ankyrin repeat and FYVE domain containing 1)
- ANKRD13C (ankyrin repeat domain 13C)
- ARFGEF2 (ADP ribosylation factor guanine nucleotide exchange factor 2)
- ARHGAP17 (Rho GTPase activating protein 17)
- ARL11 (ADP ribosylation factor like GTPase 11)
- ARL6 (ADP ribosylation factor like GTPase 6)
- BEND5 (BEN domain containing 5)
- BTD (biotinidase)
- BTRC (beta-transducin repeat containing E3 ubiquitin protein ligase)
- C12orf73 (C12orf73 homolog)
- CD99L2 (CD99 molecule like 2)
- CDK17 (cyclin dependent kinase 17)
- CEMIP (cell migration inducing hyaluronan binding protein)
- CEP85L (centrosomal protein 85 like)
- CFC1 (cripto, FRL-1, cryptic family 1)
- CHN2 (chimerin 2)
- CHRDL1 (chordin like 1)
- CMPK1 (cytidine/uridine monophosphate kinase 1)
- CNKSR2 (connector enhancer of kinase suppressor of Ras 2)
- CRKL (CRK like proto-oncogene, adaptor protein)
- CTNNA3 (catenin alpha 3)
- DAPK1 (death-associated protein kinase 1)
- DDHD2 (DDHD domain containing 2)
- DDX5 (DEAD-box helicase 5)
- DNM1L (dynamin 1 like)
- DST (dystonin)
- EIF2B3 (eukaryotic translation initiation factor 2B subunit gamma)
- EIF5B (eukaryotic translation initiation factor 5B)
- ELK4 (ELK4, ETS transcription factor)
- ENPP2 (ectonucleotide pyrophosphatase/phosphodiesterase 2)
- ERN2 (endoplasmic reticulum to nucleus signaling 2)
- ETV1 (ETS variant 1)
- FAM219A (family with sequence similarity 219 member A)
- FDX1B (ferredoxin 1B)
- FYN (FYN proto-oncogene, Src family tyrosine kinase)
- G3BP1 (G3BP stress granule assembly factor 1)
- GAN (gigaxonin)
- GLIS3 (GLIS family zinc finger 3)
- GNAO1 (G protein subunit alpha o1)
- GPER1 (G protein-coupled estrogen receptor 1)
- GPR107 (G protein-coupled receptor 107)
- GPRC5B (G protein-coupled receptor class C group 5 member B)
- GRIK3 (glutamate ionotropic receptor kainate type subunit 3)
- GTF2H1 (general transcription factor IIH subunit 1)
- GUCY1A2 (guanylate cyclase 1 soluble subunit alpha 2)
- HEYL (hes related family bHLH transcription factor with YRPW motif like)
- HLF (HLF, PAR bZIP transcription factor)
- HMMR (hyaluronan mediated motility receptor)
- HSPB7 (heat shock protein family B (small) member 7)
- INSR (insulin receptor)
- KATNAL1 (katanin catalytic subunit A1 like 1)
- KBTBD2 (kelch repeat and BTB domain containing 2)
- KLF11 (Kruppel like factor 11)
- KLHL9 (kelch like family member 9)
- LEO1 (LEO1 homolog, Paf1/RNA polymerase II complex component)
- LOC423499 (cell division cycle associated 4-like)
- LRRC23 (leucine rich repeat containing 23)
- MAP3K9 (mitogen-activated protein kinase kinase kinase 9)
- MAPK8 (mitogen-activated protein kinase 8)
- MEF2A (myocyte enhancer factor 2A)
- MEX3B (mex-3 homolog B (C. elegans))
- MKRN2 (makorin ring finger protein 2)
- MMP13 (matrix metallopeptidase 13)
- NDUFB8 (NADH:ubiquinone oxidoreductase subunit B8)
- NEDD4L (NEDD4 like E3 ubiquitin protein ligase)
- NIT2 (nitrilase family member 2)
- NR4A3 (nuclear receptor subfamily 4 group A member 3)
- NT5C2 (5'-nucleotidase, cytosolic II)
- NUFIP2 (NUFIP2, FMR1 interacting protein 2)
- PAPSS1 (3'-phosphoadenosine 5'-phosphosulfate synthase 1)
- PES1 (pescadillo ribosomal biogenesis factor 1)
- PIGG (phosphatidylinositol glycan anchor biosynthesis class G)
- PLCXD2 (phosphatidylinositol specific phospholipase C X domain containing 2)
- PLEKHD1 (pleckstrin homology and coiled-coil domain containing D1)
- POLE2 (DNA polymerase epsilon 2, accessory subunit)
- POT1 (protection of telomeres 1)
- PPM1B (protein phosphatase, Mg2+/Mn2+ dependent 1B)
- PPM1L (protein phosphatase, Mg2+/Mn2+ dependent 1L)
- PRELID3A (PRELI domain containing 3A)
- PRKAA1 (protein kinase AMP-activated catalytic subunit alpha 1)
- PRKAR1B (protein kinase cAMP-dependent type I regulatory subunit beta)
- PRKAR2A (protein kinase cAMP-dependent type II regulatory subunit alpha)
- PRKCB (protein kinase C beta)
- PRPS1L1 (phosphoribosyl pyrophosphate synthetase 1-like 1)
- PTCHD1 (patched domain containing 1)
- PTPN1 (protein tyrosine phosphatase non-receptor type 1)
- PTPRB (protein tyrosine phosphatase, receptor type B)
- RAB8B (RAB8B, member RAS oncogene family)
- RIT1 (Ras like without CAAX 1)
- RNF10 (ring finger protein 10)
- ROCK1 (Rho-associated, coiled-coil containing protein kinase 1)
- RORA (RAR related orphan receptor A)
- SAR1B (secretion associated Ras related GTPase 1B)
- SEC24A (SEC24 homolog A, COPII coat complex component)
- SGK3 (serum/glucocorticoid regulated kinase family, member 3)
- SGMS2 (sphingomyelin synthase 2)
- SKI (SKI proto-oncogene)
- SLC27A6 (solute carrier family 27 (fatty acid transporter), member 6)
- SLC6A12 (solute carrier family 6 member 12)
- SOGA1 (suppressor of glucose, autophagy associated 1)
- SPAG6 (sperm associated antigen 6)
- STRADB (STE20-related kinase adaptor beta)
- TBC1D5 (TBC1 domain family member 5)
- TFCP2L1 (transcription factor CP2 like 1)
- TMEM161B (transmembrane protein 161B)
- TMTC4 (transmembrane and tetratricopeptide repeat containing 4)
- TNRC6C (trinucleotide repeat containing 6C)
- TOMM70 (translocase of outer mitochondrial membrane 70)
- TRIM39.2 (tripartite motif containing 39.2, MHCB region)
- TRMT5 (tRNA methyltransferase 5)
- TSHZ3 (teashirt zinc finger homeobox 3)
- TSTD2 (thiosulfate sulfurtransferase like domain containing 2)
- TTLL1 (tubulin tyrosine ligase like 1)
- TTLL7 (tubulin tyrosine ligase like 7)
- USP12-like (ubiquitin specific peptidase 12-like)
- USP38 (ubiquitin specific peptidase 38)
- VASH1 (vasohibin 1)
- YWHAG (tyrosine 3-monooxygenase/tryptophan 5-monooxygenase activation protein gamma)
- ZMAT2 (zinc finger matrin-type 2)

Predicted targets, score 90 to 100 (37):
- SYTL5 (synaptotagmin like 5)
- HACD2 (3-hydroxyacyl-CoA dehydratase 2)
- CNOT2 (CCR4-NOT transcription complex subunit 2)
- ARHGAP5 (Rho GTPase activating protein 5)
- RGS6 (regulator of G protein signaling 6)
- PREX1 (phosphatidylinositol-3,4,5-trisphosphate dependent Rac exchange factor 1)
- C3AR1 (complement C3a receptor 1)
- CDCP1 (CUB domain containing protein 1)
- KANSL3 (KAT8 regulatory NSL complex subunit 3)
- TRAF6 (TNF receptor associated factor 6)
- POMP (proteasome maturation protein)
- SYNCRIP (synaptotagmin binding cytoplasmic RNA interacting protein)
- HTR2C (5-hydroxytryptamine receptor 2C)
- RAB21 (RAB21, member RAS oncogene family)
- TLL2 (tolloid-like 2)
- USP3 (ubiquitin specific peptidase 3)
- CCDC39 (coiled-coil domain containing 39)
- ATAD2B (ATPase family, AAA domain containing 2B)
- RAB35 (RAB35, member RAS oncogene family)
- PPP4R3A (protein phosphatase 4 regulatory subunit 3A)
- BRWD3 (bromodomain and WD repeat domain containing 3)
- CELF1 (CUGBP Elav-like family member 1)
- SH3D19 (SH3 domain containing 19)
- NFAT5 (nuclear factor of activated T-cells 5)
- GUSB (glucuronidase beta)
- CAND2 (cullin associated and neddylation dissociated 2 (putative))
- JMY (junction mediating and regulatory protein, p53 cofactor)
- YME1L1 (YME1 like 1 ATPase)
- MCTS1 (MCTS1, re-initiation and release factor)
- APBB2 (amyloid beta precursor protein binding family B member 2)
- LIN7C (lin-7 homolog C, crumbs cell polarity complex component)
- BMP2K (BMP2 inducible kinase)
- XKR6 (XK related 6)
- USP9 (ubiquitin specific peptidase 9)
- MARCHF4 (membrane associated ring-CH-type finger 4)
- GABBR2 (gamma-aminobutyric acid type B receptor subunit 2)
- PTBP3 (polypyrimidine tract binding protein 3)

Transcript models since retired from RefSeq, score 80 or more (96):
- XM_015288644
- XM_015288022
- XM_015276726
- XM_015285458
- XM_015284603
- XM_015286513
- XM_015281283
- XM_015284501
- XM_015299720
- XM_015280903
- XM_004936092
- XM_015287588
- XM_015282541
- XM_015294795
- XM_015278239
- XM_015282543
- XM_015278958
- XM_004936444
- XM_004943365
- XM_015283534
- XM_015277389
- XM_015286905
- XM_015284174
- XM_015278889
- XM_015275687
- XM_015277390
- XM_004936094
- XM_015275686
- XM_015282943
- XM_015294798
- XM_004936446
- XM_004936096
- XM_004939641
- XM_015283865
- XM_015289832
- XM_004936093
- XM_015278431
- XM_015286512
- XM_015284500
- XM_015294793
- XM_004936099
- XM_004935235
- XM_015283984
- XM_015279885
- XM_015276666
- XM_015298876
- XM_015278887
- XM_004948063
- XM_015294789
- XM_015284505
- XM_424596
- XM_015285457
- XM_001232010
- XM_421181
- XM_015284495
- XM_004944097
- XM_015284502
- XM_004949000
- XM_015292586
- XM_015292588
- XM_004935236
- XM_015285456
- XM_004935725
- XM_015284485
- XM_015285459
- XM_015291599
- XM_015278953
- XM_015277392
- XM_015284526
- XM_015291310
- XM_015295338
- XM_004936095
- XM_015278888
- XM_015284498
- XM_015296407
- XM_015292584
- XM_015294159
- XM_015288023
- XM_004945256
- XM_015300161
- XM_004947758
- XM_015297418
- XM_015282946
- XM_015284499
- XM_015288398
- XM_015284497
- XM_015278951
- XM_004938021
- XM_015293116
- XM_015297420
- XM_004936106
- XM_004939640
- XM_015292585
- XM_015284496
- XM_015296332
- XM_015298004

microRNA: gga-miR-17-3p
